Organism: Homo sapiens
Source: miEAA, NPInter mature

microRNAs (13):
- hsa-miR-15b-3p
- hsa-miR-107
- hsa-miR-103a-2-5p
- hsa-miR-16-1-3p
- hsa-miR-628-3p
- hsa-miR-195-3p
- hsa-miR-4310
- hsa-miR-634
- hsa-miR-508-3p
- hsa-miR-424-3p
- hsa-miR-497-3p
- hsa-miR-15a-3p
- hsa-miR-4308

microRNA set: AMT
